# facial nerve structural organization

Organism: Homo sapiens
Source: Harmonizome dataset GO Biological Process Annotations 2023
Set type: biological process
Association: gene-biological process associations from curated gene annotations
Measurement: association by literature curation

The process that contributes to the act of creating the structural organization of the facial nerve. This process pertains to the physical shaping of a rudimentary structure. This sensory and motor nerve supplies the muscles of facial expression and the expression and taste at the anterior two-thirds of the tongue. The principal branches are the superficial opthalmic, buccal, palatine and hyomandibular. The main trunk synapses within pterygopalatine ganglion in the parotid gland and this ganglion then gives of nerve branches which supply the lacrimal gland and the mucous secreting glands of the nasal and oral cavities. (Gene Ontology, GO_0021612)

Genes (2):
PLXNA3, EGR2

Link: http://amigo.geneontology.org/amigo/term/GO_0021612
